inner ear receptor cell development
Homo sapiens, Harmonizome dataset GO Biological Process Annotations 2023

The process whose specific outcome is the progression of an inner ear receptor cell over time, from its formation to the mature structure. Cell development does not include the steps involved in committing a cell to a specific fate. (Gene Ontology, GO_0060119)

Link: http://amigo.geneontology.org/amigo/term/GO_0060119
Set type: biological process
Association: gene-biological process associations from curated gene annotations
Measurement: association by literature curation

Genes (9):
IFT88 PDZD7 USH1C LRTOMT GRXCR1 ADGRV1 WHRN TSKU SLC4A7
